# cysteine-type endopeptidase activity

Organism: Macaca mulatta
Source: Gene Ontology annotations
Aspect: molecular function
Evidence codes: IBA biological aspect of ancestor; IEA electronic annotation; ISS sequence or structural similarity

Catalysis of the hydrolysis of internal, alpha-peptide bonds in a polypeptide chain by a mechanism in which the sulfhydryl group of a cysteine residue at the active center acts as a nucleophile.

Genes annotated directly (4):
- CAPN7 (calpain 7): enables, IBA
- ATG4A (autophagy related 4A cysteine peptidase): enables, IBA
- ATG4D (autophagy related 4D cysteine peptidase): enables, IBA
- CTSH (cathepsin H): enables, IEA; IBA; ISS

Genes annotated directly: enables, IBA; IEA (11):
A0A1D5R1S8, ATG4B, CASP10, CASP14, CASP3, CASP5, CTSC, CTSL, CTSW, CTSZ, F7FL02

Genes annotated directly: enables, IEA; IBA (16):
- ATG4C (autophagy related 4C cysteine peptidase)
- CASP12 (caspase 12)
- CASP2 (caspase 2)
- CASP4 (caspase 4)
- CASP6 (caspase 6)
- CASP7 (caspase 7)
- CASP9 (caspase 9)
- CTSB (cathepsin B)
- CTSF (cathepsin F)
- CTSK (cathepsin K)
- CTSO (cathepsin O)
- CTSS (cathepsin S)
- CTSV (cathepsin V)
- ESPL1 (extra spindle pole bodies like 1, separase)
- LGMN (legumain)
- LOC706568 (caspase-1)

Genes annotated directly: enables, IEA (41):
BLMH, CAPN1, CAPN10, CAPN11, CAPN12, CAPN14, CAPN15, CAPN2, CAPN3, CAPN5, CAPN8, CAPN9, CARD16, CARD18, CASP16, CASP8, CFLAR, LOC100426497, MALT1, PIGK, SERINC2, SFRP1, TINAG, TINAGL1, TMEM63B,
USP1, USP10, USP12, USP13, USP15, USP16, USP20, USP27X, USP30, USP33, USP34, USP37, USP48, USP49, USP5, USP7

Further genes annotated to more specific terms (9):
A0A1D5R5G3 ADGB CAPN13 CAPN6 CAPNS1 SENP1 SENP2 SENP6 SENP7

Identifier: GO:0004197
Synonyms: thiol endopeptidase activity
Parent terms: is a endopeptidase activity; is a cysteine-type peptidase activity
Child terms with annotated genes: GPI-anchor transamidase activity (1); calcium-dependent cysteine-type endopeptidase activity (18); ubiquitin-like protein-specific endopeptidase activity (4)
